# Gingival recession

Organism: Homo sapiens
Source: Human Phenotype Ontology gene annotations

The loss of gum tissue. The result is that gum tissue is recessed and its position on the tooth is lowered, exposing the roots of the teeth.

Genes with this phenotype in their diseases (7):
- C1R (complement C1r): Ehlers-Danlos syndrome, periodontal type 1 (OMIM:130080, 29/33); Periodontal Ehlers-Danlos syndrome (ORPHA:75392, frequent)
- C1S (complement C1s): Periodontal Ehlers-Danlos syndrome (ORPHA:75392, frequent); Ehlers-Danlos syndrome, periodontal type 2 (OMIM:617174, 61/65)
- COL3A1 (collagen type III alpha 1 chain): Vascular Ehlers-Danlos syndrome (ORPHA:286, occasional); polymicrogyria with or without vascular-type Ehlers-Danlos syndrome (OMIM:618343, 1/1)
- CTSC (cathepsin C): periodontitis, aggressive 1 (OMIM:170650)
- DSP (desmoplakin): cardiomyopathy, dilated, with wooly hair, keratoderma, and tooth agenesis (OMIM:615821)
- FIG4 (FIG4 phosphoinositide 5-phosphatase): Yunis-Varon syndrome (ORPHA:3472, occasional)
- VAC14 (VAC14 component of PIKFYVE complex): Yunis-Varon syndrome (ORPHA:3472, occasional)

Identifier: HP:0030816
Synonyms: Gum recession; Receding gums
Parent terms: is a Abnormal gingiva morphology
